Compound: PD233369
Species: Homo sapiens
Database: Probes & Drugs

Targets (9):
- ALDH1A1 (aldehyde dehydrogenase 1 family member A1): biochemical pActivity 4.6
- AMPC: biochemical pActivity 4.05
- FFP: biochemical pActivity 4.3
- LMNA (lamin A/C): biochemical pActivity 4.5
- MAPT (microtubule associated protein tau): biochemical pActivity 4.65
- PKM (pyruvate kinase M1/2): biochemical pActivity 4.7
- RAB9A (RAB9A, member RAS oncogene family): biochemical pActivity 5.5
- RORC (RAR related orphan receptor C): biochemical pActivity 5.0
- TGR: biochemical pActivity 4.3
